# TP63 17297297 CHIPCHIP HACAT HUMAN

Organism: Homo sapiens
Source: ChEA3, literature ChIP-seq library
Content: genes bound by the factor in one published ChIP-seq study

Putative targets (36):
ADA BAX BMP7 CDKN1A CDKN1C CHUK CKAP4 CLCA2 DDIT4 DST EDAR EVPL FAS FASN FDXR GATA3 GPX2 HES1 IGFBP3 ITGA3 ITGA5 ITGA6 ITGB4 JAG1 KRT14
MDM2 NOTCH1 PERP PMAIP1 S100A2 SERPINB5 SERPINF1 SFN SMARCD3 VDR WNT10B
